STAMBPL1
Homo sapiens, Enrichr library BioPlex 2017

Set type: proteins that physically interact with the named protein or belong to its complex
Resource: http://bioplex.hms.harvard.edu/

Genes (21):
- GPRIN1 (G protein regulated inducer of neurite outgrowth 1)
- PICALM (phosphatidylinositol binding clathrin assembly protein)
- STX8 (syntaxin 8)
- REPS1 (RALBP1 associated Eps domain containing 1)
- BMP2K (BMP2 inducible kinase)
- CLTCL1 (clathrin heavy chain like 1)
- GTSE1 (G2 and S-phase expressed 1)
- NUMB (NUMB endocytic adaptor protein)
- SIPA1L1 (signal induced proliferation associated 1 like 1)
- SMAP2 (small ArfGAP2)
- GAK (cyclin G associated kinase)
- PIK3C2A (phosphatidylinositol-4-phosphate 3-kinase catalytic subunit type 2 alpha)
- CLINT1 (clathrin interactor 1)
- EPS15 (epidermal growth factor receptor pathway substrate 15)
- STAMBP (STAM binding protein)
- VTI1B (vesicle transport through interaction with t-SNAREs 1B)
- WNK1 (WNK lysine deficient protein kinase 1)
- HIP1R (huntingtin interacting protein 1 related)
- ZNF106 (zinc finger protein 106)
- CLTC (clathrin heavy chain)
- AP1B1 (adaptor related protein complex 1 subunit beta 1)
